Organism: Homo sapiens
Source: Harmonizome dataset HMDB Metabolites of Enzymes
Set type: metabolite
Association: protein-metabolite associations by manual literature curation
Measurement: association by literature curation

Genes (77):
PLA2G3, PLD2, ABCB4, LPCAT2, PLA2G5, CLC, CEPT1, PLCD3, PEBP4, PLA2G2E, SCGB1A1, LCAT, LYPLA1, PLA2G10, ATP11C, CHPT1, PLD1, PLA2G2A, ATP8A1, ATP10A, ATP8B2, LPCAT3, PLTP, PLD4, BDH1,
ATP11A, LPCAT1, PITPNA, PLA2G6, PLA2G4C, PITPNM3, SGMS1, PCTP, ATP8B1, PLD6, PLSCR5, ATP8B4, PLA2G1B, ATP10B, SGMS2, ATP9A, CHKA, PLA2G2C, PLSCR2, PLD3, PEMT, PITPNB, PLA2G4D, ATP10D, PLA2G12A,
PNPLA6, PTDSS1, PITPNM1, PCYT1B, LYPLA2, PLB1, APOA5, PLA2G12B, PLA2G4A, MOGAT2, PLSCR3, PLA2G15, PCYT1A, PEBP1, PLSCR4, PLSCR1, PLA2G4B, ARFGAP1, PLA2G4F, ATP11B, PLA2G4E, PLA2G2F, PLA2G2D, PITPNM2, ATP8B3,
ATP8A2, LRAT

Gene list: PC(18:1(9Z)/18:1(9Z))
Link: http://www.hmdb.ca/metabolites/HMDB00593
